Gene list: oligopeptide
Species: Homo sapiens
Database: Harmonizome dataset GeneRIF Biological Term Annotations
Set type: biological term
Association: gene-biological term associations from literature-supported statements describing functions of genes
Measurement: association by literature curation

Genes (7):
BAX, BCL2, CASP3, PDZK1, PTH, SLC15A2, SLCO3A1
